Organism: Homo sapiens
Source: miEAA, miRBase Cluster precursor

microRNAs (2):
- hsa-mir-224
- hsa-mir-452

microRNA set: chrX 151958578 151959712
